# CREBL2 (cAMP responsive element binding protein like 2)

Organism: Homo sapiens
Source: ChEA3 tissue library, heart
Content: genes co-expressed with the factor in samples of this tissue

Co-expressed genes (300):
RNF11, SLC66A3, AIDA, RNF13, PIGK, KDSR, CHMP3, GINM1, CHMP2B, ARL8B, VAMP7, CTSO, FAM3C, CNEP1R1, STX7, CEP20, C1GALT1C1, VAMP3, REXO2, SEC22C, MMGT1, ITM2B, HEXB, RAB5A, RAB3GAP1,
ZMPSTE24, TAOK3, URI1, TMED10, ATP6V1D, MTFR1, KIFBP, STXBP3, GLTP, UPRT, BAG5, MFF, TBK1, FAM8A1, DPM1, UNC50, WSB2, LEPROT, SERINC1, RNF170, EMC2, ALDH9A1, FAM120A, RABL3, DYNLT3,
TGOLN2, TMEM47, CCNDBP1, ERLEC1, TXNDC9, CRK, RRM2B, ERCC5, CCDC28A, CCNY, TMEM230, ABRAXAS2, REEP5, TSLIG3A, NDFIP1, CCDC43, MDFIC, TMBIM4, MTMR6, RWDD2B, ETF1, ZNF271P, TXNDC15, ASNSD1, NKIRAS1,
VTI1B, TAPT1, TERF2IP, AP3S1, EXOC1, LAMTOR3, THAP1, PRELID3B, SELENOT, ZBTB7A, TSPAN31, TPMT, DSTN, AZI2, RNF141, MICU1, ERGIC2, FBXL3, DORIP1, ZFP91, UBL3, ACO1, PHAX, RBM18, MORN2,
PCYOX1, LMAN1, MXRA7, CNIH1, IGIP, SGPP1, BLZF1, TBPL1, OSGIN2, OSTF1, LYRM2, CDH13, MTDH, RAB29, ATG3, UFM1, RFK, GPATCH11, LMBRD1, SYPL1, OGFOD1, DCTN4, SNX9, SDAD1P1, NMD3,
POLR2K, TIMM17A, ATG5, MEAF6, ERP44, RWDD4, SPART, SAV1, NIT2, MKRN2, KRCC1, EIF2S1, GNG10, RNF139, MRPL18, FHIP2A, LINC02693, PPCS, MAPKAP1, RAB6A, LYSMD2, ARMC1, ABHD15, PYROXD1, ELAC1,
HCCS, APH1B, RNF146, DDX59, NUCB2, TAF13, NCK1, PSMG2, GOLT1B, BTN3A3, SLC46A3, POLR2M, IFNAR1, BBS2, CLIP4, ATG4C, KLHDC10, MIMS2, GTF2F2, SCARB2, TTC1, SNX3, EIF3J, PRRX1, SLC15A4,
NMI, SNX1, RAB30, ATP6V1B2, DHX32, SBDS, ANKRA2, SLAIN2, ANAPC13, KCTD18, ZDHHC5, MSRB3, PALM2AKAP2, ZFP28, LHFPL6, DIMT1, TM2D1, VAPA, SLC49A4, FEZ1, ATP6V1H, CTBS, PABIR1, TRAPPC6B, FKBP15,
UBP1, SPIRE1, KCMF1, ATMIN, RNASEL, ACTR6, ALKBH1, DRAM2, RABGEF1, ZDHHC3, TMEM9B, DOK5, YME1L1, MOCS2, COPS8, GNPDA2, DPP8, FBXO4, ORMDL1, VPS4B, AMZ2, ZDHHC6, GTPBP8, MYL12B, CCDC170,
C6orf89, TMEM185B, RER1, ATP6V1E1, MBP, ACVR1, PLPBP, PEX12, GOLGA1, ADK, IRAK4, ECM2, SLC22A15, M6PR, SFT2D1, NADK2, PARP3, SETD7, ZC3H7A, EMC7, C5orf15, ITGB1BP1, PDSS2, GGNBP2, GLRX,
MFSD1, EEF1AKMT1, KPNA3, EPAS1, IBTK, IL10RB, PPA1, ISCA1, PPP1R11, PLPP1, SPRYD7, SWAP70, PCMT1, LMBRD2, LRP11, PEX11B, EPB41L2, PTER, VCF1, NAA20, ODR4, SKP1, MAP2K5, ARF6, TCAIM,
ZNF25, ZNF502, NMRK1, RAB7A, KIF16B, ICMT, RBM43, HGSNAT, PPP1R3D, RMND1, TMEM43, PSMD5, SP100, TMED7, TMEM242, TBC1D12, KCTD9, ARV1, FRG1BP, PIGN, THOC7, FUCA1, UBE2G2, ADH5, RAB9A
